Organism: Xenopus tropicalis
Source: Gene Ontology annotations
Aspect: cellular component
Evidence codes: IBA biological aspect of ancestor; IEA electronic annotation

Genes annotated directly (2):
- slc32a1 (solute carrier family 32 member 1): located in, IEA
- lhfpl4 (LHFPL tetraspan subfamily member 4): is active in, IBA

GO term: inhibitory synapse
A synapse in which an action potential in the presynaptic cell reduces the probability of an action potential occurring in the postsynaptic cell.
Identifier: GO:0060077
Parent terms: is a synapse
